Phenotype: impaired behavioral response to anesthetic
Species: Mus musculus
Database: Mouse Genome Informatics, Mammalian Phenotype annotations of single-gene genotypes
Description: decrease or delay in the behavioral changes that follow exposure to a given amount of an anesthetizing agent
Identifier: MP:0009778
Synonyms: impaired behavioural response to anaesthetic
Parent terms: is a impaired behavioral response to xenobiotic; is a abnormal behavioral response to anesthetic

Genes whose perturbation gives this phenotype (5):
- Gabre (gamma-aminobutyric acid (GABA) A receptor, subunit epsilon): Gabre<tm1Cya>/Gabre<tm1Cya> PMID:29115488
- Oprm1 (opioid receptor, mu 1): Oprm1<tm1Kff>/Oprm1<tm1Kff> PMID:10195199; Oprm1<tm1Jep>/Oprm1<tm1Jep> PMID:10195199; Oprm1<tm1Jep>/Oprm1<+> PMID:10195199
- Unc79 (unc-79 homolog): Unc79<Lwt>/Unc79<+> PMID:20714347
- Oprk1 (opioid receptor, kappa 1): Oprk1<tm1Jep>/Oprk1<tm1Jep> PMID:11032994
- Gabrd (gamma-aminobutyric acid (GABA) A receptor, subunit delta): Gabrd<tm1Geh>/Gabrd<tm1Geh> PMID:10536021
